# acquired metabolic disease

Organism: Homo sapiens
Source: Harmonizome dataset DISEASES Curated Gene-Disease Association Evidence Scores
Set type: disease
Association: gene-disease associations by integrating evidence from manual literature curation
Measurement: association by literature curation

A disease of metabolism that has _material_basis_in enzyme deficiency or accumulation of enzymes or toxins which interfere with normal function due to an endocrine organ disease, organ malfunction, inadequate intake, dietary deficiency, or malabsorption. (Human Disease Ontology, DOID_0060158)

Genes (140):
- MRAP2 (melanocortin 2 receptor accessory protein 2)
- TGFBI (transforming growth factor beta induced)
- ADIPOQ (adiponectin, C1Q and collagen domain containing)
- APOE (apolipoprotein E)
- FOXP3 (forkhead box P3)
- INS (insulin)
- LEP (leptin)
- PLD3 (phospholipase D family member 3)
- GYS1 (glycogen synthase 1)
- SORL1 (sortilin related receptor 1)
- OSMR (oncostatin M receptor)
- TTR (transthyretin)
- IL2RA (interleukin 2 receptor subunit alpha)
- CST3 (cystatin C)
- SH2B3 (SH2B adaptor protein 3)
- ENPP2 (ectonucleotide pyrophosphatase/phosphodiesterase 2)
- BBS7 (Bardet-Biedl syndrome 7)
- TCF7L2 (transcription factor 7 like 2)
- BBS2 (Bardet-Biedl syndrome 2)
- ITPR3 (inositol 1,4,5-trisphosphate receptor type 3)
- NLRP3 (NLR family pyrin domain containing 3)
- TUB (TUB bipartite transcription factor)
- CARTPT (CART prepropeptide)
- APOA1 (apolipoprotein A1)
- OAS1 (2'-5'-oligoadenylate synthetase 1)
- TMEM67 (transmembrane protein 67)
- CEP19 (centrosomal protein 19)
- CP (ceruloplasmin)
- AGPAT2 (1-acylglycerol-3-phosphate O-acyltransferase 2)
- BBS9 (Bardet-Biedl syndrome 9)
- BBS10 (Bardet-Biedl syndrome 10)
- LYZ (lysozyme)
- GCGR (glucagon receptor)
- INPP5E (inositol polyphosphate-5-phosphatase E)
- KCNJ11 (potassium inwardly rectifying channel subfamily J member 11)
- KLF11 (KLF transcription factor 11)
- PPP5C (protein phosphatase 5 catalytic subunit)
- SLC34A3 (solute carrier family 34 member 3)
- LEPR (leptin receptor)
- IL6 (interleukin 6)
- CAPN10 (calpain 10)
- SAA2 (serum amyloid A2)
- CLCN5 (Cl-/H+ antiporter 5)
- NR0B2 (nuclear receptor subfamily 0 group B member 2)
- TNFRSF1A (TNF receptor superfamily member 1A)
- MKKS (MKKS centrosomal shuttling protein)
- FTO (FTO alpha-ketoglutarate dependent dioxygenase)
- MC4R (melanocortin 4 receptor)
- HDAC8 (histone deacetylase 8)
- INSR (insulin receptor)
- PAX4 (paired box 4)
- EIF2AK3 (eukaryotic translation initiation factor 2 alpha kinase 3)
- NTRK2 (neurotrophic receptor tyrosine kinase 2)
- AGRP (agouti related neuropeptide)
- DYRK1B (dual specificity tyrosine phosphorylation regulated kinase 1B)
- SLC6A14 (solute carrier family 6 member 14)
- KIF7 (kinesin family member 7)
- IFIH1 (interferon induced with helicase C domain 1)
- HLA-DRB1 (major histocompatibility complex, class II, DR beta 1)
- LZTFL1 (leucine zipper transcription factor like 1)
- UCP1 (uncoupling protein 1)
- HNF1A (HNF1 homeobox A)
- MAPK8IP1 (mitogen-activated protein kinase 8 interacting protein 1)
- PHEX (phosphate regulating endopeptidase X-linked)
- RETN (resistin)
- BLK (BLK proto-oncogene, Src family tyrosine kinase)
- SLC30A8 (solute carrier family 30 member 8)
- GCK (glucokinase)
- PDX1 (pancreatic and duodenal homeobox 1)
- INPPL1 (inositol polyphosphate phosphatase like 1)
- UCP3 (uncoupling protein 3)
- BBS12 (Bardet-Biedl syndrome 12)
- MEFV (MEFV innate immunity regulator, pyrin)
- PCSK1 (proprotein convertase subtilisin/kexin type 1)
- WDPCP (WD repeat containing planar cell polarity effector)
- DMP1 (dentin matrix acidic phosphoprotein 1)
- CEL (carboxyl ester lipase)
- ENPP1 (ectonucleotide pyrophosphatase/phosphodiesterase 1)
- HLA-DQA1 (major histocompatibility complex, class II, DQ alpha 1)
- PTF1A (pancreas associated transcription factor 1a)
- PPP1R3A (protein phosphatase 1 regulatory subunit 3A)
- CCDC28B (coiled-coil domain containing 28B)
- POMC (proopiomelanocortin)
- NEUROD1 (neuronal differentiation 1)
- ZFP57 (ZFP57 zinc finger protein)
- TRIM32 (tripartite motif containing 32)
- VPS13B (vacuolar protein sorting 13 homolog B)
- GSK3B (glycogen synthase kinase 3 beta)
- CD38 (CD38 molecule)
- HLA-DQB1 (major histocompatibility complex, class II, DQ beta 1)
- PPARG (peroxisome proliferator activated receptor gamma)
- RFX6 (regulatory factor X6)
- BBS5 (Bardet-Biedl syndrome 5)
- ALMS1 (ALMS1 centrosome and basal body associated protein)
- TTC21B (tetratricopeptide repeat domain 21B)
- B2M (beta-2-microglobulin)
- GSK3A (glycogen synthase kinase 3 alpha)
- HNF4A (hepatocyte nuclear factor 4 alpha)
- SLC16A13 (solute carrier family 16 member 13)
- APP (amyloid beta precursor protein)
- KCNQ1 (potassium voltage-gated channel subfamily Q member 1)
- MCF2L2 (MCF.2 cell line derived transforming sequence-like 2)
- WFS1 (wolframin ER transmembrane glycoprotein)
- SLC16A11 (solute carrier family 16 member 11)
- MKS1 (MKS transition zone complex subunit 1)
- AKT2 (AKT serine/threonine kinase 2)
- CISD2 (CDGSH iron sulfur domain 2)
- CLPS (colipase)
- IER3IP1 (immediate early response 3 interacting protein 1)
- SUMO4 (small ubiquitin like modifier 4)
- TTC8 (tetratricopeptide repeat domain 8)
- BBS4 (Bardet-Biedl syndrome 4)
- CEP290 (centrosomal protein 290)
- PSEN2 (presenilin 2)
- CDKAL1 (CDKAL1 threonylcarbamoyladenosine tRNA methylthiotransferase)
- FGA (fibrinogen alpha chain)
- PTPN22 (protein tyrosine phosphatase non-receptor type 22)
- ADAM10 (ADAM metallopeptidase domain 10)
- HNF1B (HNF1 homeobox B)
- IRS1 (insulin receptor substrate 1)
- GSN (gelsolin)
- SAA1 (serum amyloid A1)
- ADRB3 (adrenoceptor beta 3)
- PSEN1 (presenilin 1)
- ITM2B (integral membrane protein 2B)
- IFT27 (intraflagellar transport 27)
- ABCC8 (ATP binding cassette subfamily C member 8)
- BSCL2 (BSCL2 lipid droplet biogenesis associated, seipin)
- CTLA4 (cytotoxic T-lymphocyte associated protein 4)
- PNPLA3 (patatin like domain 3, 1-acylglycerol-3-phosphate O-acyltransferase)
- ARL6 (ARF like GTPase 6)
- SLC2A4 (solute carrier family 2 member 4)
- BBS1 (Bardet-Biedl syndrome 1)
- IL31RA (interleukin 31 receptor A)
- CAVIN1 (caveolae associated protein 1)
- CCR5 (C-C motif chemokine receptor 5)
- FGF23 (fibroblast growth factor 23)
- TACSTD2 (tumor associated calcium signal transducer 2)
- PRNP (prion protein (Kanno blood group))
- SLC19A2 (solute carrier family 19 member 2)
